# Fraser syndrome

Organism: Homo sapiens
Source: Enrichr library Rare Diseases GeneRIF ARCHS4 Predictions
Set type: genes associated with a disease
Resource: https://www.ncbi.nlm.nih.gov/gene/about-generif

Genes (200):
AC013461.1, ACSL4, ADAM12, ADAM22, ADGRL2, AFDN, AFF4, AHCTF1, AKAP11, AKAP6, ALCAM, ALPK2, AMOTL1, ANKRD17, APP, ARHGAP21, ARHGAP35, ARHGEF12, ARHGEF17, ARHGEF25, ARL5B, ASCC3, ATP13A3, ATP2A2, ATP2B1,
ATP2B4, ATRN, B4GALT5, BLTP1, BMPR2, BTBD1, CACNA2D1, CALU, CAMSAP2, CDC42BPB, CDC50A, CEP170, CHD4, CHN1, CIT, CKAP5, CLASP1, CLIC4, CLTC, CNTNAP1, CRIM1, CTIF, DCTN1, DDB1, DENND5A,
DIP2B, DIRAS1, DKK3, DLG4, DNAJC6, DOCK1, DOCK4, DST, DYNC1H1, DYNC1LI2, EPB41L2, EPG5, EXOC6B, FAM168A, FAM168B, FGFR1, FHOD3, FMNL2, FNDC3B, FRMD6, FSTL1, GTF2IP4, GTF3C1, HDLBP, HECTD1,
HECTD4, HEG1, HNRNPU, HS2ST1, HUWE1, IPO7, KALRN, KIF13A, KIF1B, KIF5B, KNDC1, KTN1, LAMB1, LAMC1, LMTK2, LRP6, MACF1, MAP1A, MAP4, MAP4K4, MAPRE3, MED13, MEGF8, MGAT5, MIB1,
MPDZ, MPRIP, MTSS2, MXRA7, MYH10, NCKAP1, NCS1, NDRG4, NEBL, NECTIN3, NEK7, NEO1, NF1, NFE2L1, NOMO1, NPTN, PAFAH1B1, PALM2AKAP2, PAPPA, PARVA, PDE4DIP, PIK3C2A, POFUT2, PPFIA4, PPP3CB,
PPP3R1, PREPL, PRKAA2, PRKAR1A, PRRC2B, PRSS12, PSD3, PSG1, PSG4, PSG5, PTGS2, PTK7, PTPN11, PTPN13, PTPN21, PTPRG, PTPRK, PTPRM, RABGAP1, RAD23B, RAI14, RALGAPB, RANBP2, RAPGEF2, RASA1,
RIF1, ROCK2, RTN4, SACS, SAMD4A, SCRN1, SECISBP2L, SEPTIN10, SLC20A2, SLC41A1, SMAD4, SOD2, SORT1, SPAG9, SPTAN1, SPTBN1, STARD13, STRN, SVEP1, TAOK1, TASOR2, TEAD1, THY1, TJP1, TLN2,
TMEM131, TMTC1, TNKS, TNRC6A, TRAK1, TRIO, TRIP12, TSPAN9, TUSC3, UBE2H, UBFD1, UBR3, UBR4, UBR5, UGGT1, WDFY3, WNK1, WWC2, XPO1, YAP1, YWHAG, ZC3H7B, ZFYVE9, ZNF664, ZYG11B
